GO0009437 carnitine metabolic process
Homo sapiens, miEAA, miRWalk GO mature

microRNAs (8):
- hsa-miR-615-3p
- hsa-miR-197-3p
- hsa-miR-92a-3p
- hsa-miR-16-5p
- hsa-miR-155-5p
- hsa-miR-335-5p
- hsa-miR-671-5p
- hsa-miR-370-3p
